TOLLIP
Homo sapiens, miEAA, NPInter mature

microRNAs (5):
hsa-miR-103a-2-5p, hsa-miR-107, hsa-miR-1827, hsa-miR-193b-3p, hsa-miR-205-5p
